Set: MYOG (human)
Organism: Homo sapiens
Source: Enrichr library TRANSFAC and JASPAR PWMs
Set type: genes with a predicted binding motif of a transcription factor near the promoter
Resource: http://jaspar.genereg.net/html/DOWNLOAD/

Genes (1403):
ATF6, ZPBP2, LPCAT2, SPAG6, ALDOC, ZDHHC18, ZNF304, PCK1, MTFR2, GAB2, CYTIP, DESI2, DIRAS3, ZNF200, DBNDD1, CCDC3, TRIM14, SETBP1, PDP2, AMT, ARX, EIF5B, NUDT16, POU5F1B, FBXL6,
BRK1, MROH2B, CCDC60, TMUB1, TRAPPC1, MKLN1, CSN1S1, GADD45B, PKD2, SNAI2, RCCD1, CLCA1, FXYD6, ATRX, YWHAH-AS1, PPP3CC, NEDD4L, AVPR1A, MANBAL, CPA6, KCNE4, BAG4, KRTAP3-2, ADAD1, ZSCAN23,
BRCC3, PLA2G2A, CTSO, ART4, ADAP1, TPBG, ETS1, CATSPERB, REV1, INPP5E, LAX1, SMPD4, SPINT3, SIGLEC12, ELF5, CCDC87, ZNF668, CST9L, CSN2, RORC, GLIPR2, MMP16, WDR44, GPT2, MAGEA8,
HGH1, F11R, IPO11, LYPD1, OR51D1, GARIN1B, TYW1, LOC388630, OVOL1, TTC38, DCLRE1B, CASP5, C1orf226, SLC25A21, GALNT2, GARIN1A, LDHAL6A, GNB1L, NDUFC1, ITGB7, UGT3A1, MAML2, SLIT1, ACOT7, PPDPF,
COL5A2, ALG8, ISOC1, HS1BP3, SLC39A6, LRRC27, PTGS2, R3HDM1, ANKRD55, SLCO1A2, FAM219A, DALRD3, PLEKHA2, PJA1, LAMA1, GDAP2, CYP2S1, GPR158, ZFP30, CDY1B, MID1, TMIE, SPHK2, MAP3K6, PGGHG,
SRPRB, TBC1D28, CACNB2, PLP1, SPDYE1, PCOTH, CEP128, CD3D, BTG3, SLCO6A1, TVP23C-CDRT4, CAMTA2, SPI1, HAUS7, UCN, SLC44A5, ZNF570, SGK2, NINJ2, OTP, VAMP4, CD48, TUB, CLDND2, CBARP,
SMIM15, APTX, CNNM2, FIGNL1, ORMDL2, POMGNT1, CDH18, ANAPC5, TYW1B, NBL1, RBM42, MLLT11, RAB18, GRXCR1, LGI4, HSPE1-MOBKL3, SBF2, KCNIP2, OGN, SPINK4, ZNF581, OBSCN, TMOD1, MTRFR, ZFAND5,
PRRX1, GDF7, NDUFA5, FBXO11, ZNF106, DSE, CSDC2, GRAMD2B, RPL18, RAB19, RPS27, MIA3, CEP83, ANK3, PHGDH, GPANK1, CKAP2L, FHL1, EXOSC10, EXOSC3, MYBL1, SOX15, RRAS2, ESRRA, ANKRD13B,
DNAAF3, CCDC6, SLC25A42, NEMP1, H2AC6, SORD, KRTAP10-6, NRK, IPO8, TNFRSF10C, SPINDOC, ARID4A, SLC7A3, SERPINB3, IGF2BP3, SUMF2, DPYSL2, CEBPZ, DPP8, RFFL, TP53BP1, CCDC85B, REPS2, NEK3, RTN4RL1,
CDY2B, DCBLD2, MAP7D3, ACTG1, TAOK3, NRSN1, CFAP206, MYO3B, KIDINS220, LYSMD3, LAIR2, KRABD4, ALLC, FCAMR, EXOSC7, ITPKC, MFSD11, USP28, PSD4, KLHL36, LINGO4, EIF3F, FLVCR2, GPATCH3, CCDC134,
RSBN1, NDST4, ATP6V0E2, B4GALT2, SCGN, IL11RA, FIBIN, HAVCR2, RASA1, SGCB, SLC8A3, PKIB, TRIM25, INO80E, CCR7, ADORA3, CATSPER2, CD300LG, CDK18, SLC25A35, EIF4A1, TRIM34, OR2H2, DDAH1, CDIP1,
JAKMIP2, SYT4, CSH2, SPMIP6, TAF2, HCN3, HLA-DRA, PARP9, RAI2, HEMK1, PLEKHB1, SURF4, GPBP1L1, PCSK5, TMTC2, KCNE3, PDZD7, EIF4A3, DDX54, MMP10, CDAN1, NDUFS6, MOV10, RPL31, TCEAL7,
ZNF648, RTBDN, DGKZ, PTMS, RCC1, MAGEA4, CMC1, TCF23, HHAT, ADAR, LTF, RHAG, CAB39, PAPOLA, BIN2, DMWD, RGPD5, CXorf38, TRIM21, ATG13, SGIP1, KCNK2, TANK, AP1B1, TCP11,
LINC03122, SLC45A4, FAN1, BCL9, SLC51B, GZMA, CCDC17, BGLAP, METTL27, RAP1B, MRM2, STAP1, NR2F6, GDF10, IL34, C10orf95, GTPBP10, JADE3, FOXR1, RTP3, CDHR4, EDEM2, ZMYM2, LAMC2, GBE1,
ABTB2, PDE7B, JCHAIN, MRPS14, UIMC1, UGT2B11, RNF149, UVRAG, C20orf96, POLR3C, ULK2, IKZF3, UBE2Q2, TERF1, SIK1, ABCC12, HDGFL3, DCLK1, KRTAP10-1, RGS20, GCDH, MEIS2, LDLRAD3, CYP11B1, USP5,
RHEBL1, NOMO1, SLC22A7, AARS1, NRM, MTF2, GALNTL5, MLPH, LYPD5, VGLL3, PARP15, TDRD5, GCNT2, DONSON, SERPINA6, GSAP, TMPRSS5, TTC39A, CFHR2, TCF12, TBXAS1, EPHX1, MFSD1, CCDC157, TMEM184C,
SF3B3, NR4A1, NTRK1, CTPS2, HOPX, ISY1-RAB43, THRSP, CFAP91, DGCR6, CASP7, BFSP2, TCF20, DTX3, CD28, CLCC1, WDHD1, GLB1L, CLEC3B, DGKH, CNTRL, SEPTIN9, LRRC61, SYTL4, UGT2B7, TOP1MT,
PLPPR2, IL24, ATP5F1D, RDH16, DNER, SRSF2, PHLPP1, TUBGCP3, GNRH2, COL26A1, TINAGL1, COX6B2, GK5, TFAP2E, AP3B1, LRRC52, IFNL2, SAAL1, BTNL8, AFG2A, ODAD3, DENND4A, RASSF8, C11orf96, NRN1L,
LIN54, HDHD3, KDM6B, CSHL1, CLNK, NHEJ1, TARS2, VAPA, ZNF16, WNT3, VEPH1, UPP2, MARCHF4, CDKAL1, LYPLA2, LRRC3B, BACH1, FOXO4, TRMT5, RNF19A, ZNF764, GRAMD1A, SNAP47, ATP11A, CHRM3,
KRTCAP3, MRPL12, HRNR, ZNF827, DLEU7, ZNF30, FYCO1, EFS, SULT1E1, CLEC4A, SNCAIP, GNGT1, CCDC122, OSR2, CCT8L2, PPIH, SCNM1, LRP2, GAD1, C2orf69, DVL2, TNNT1, CLEC4D, ACYP1, NDUFAF3,
CLMN, CFAP141, INVS, GLRA2, MICU1, SPNS2, HDC, MIMS2, TMEM35A, LIN7C, PPFIA1, KRTAP12-3, P2RY14, RGMA, MGAT4C, MFAP3, SLC6A9, PTK2B, CD3G, CDY1, ASIC2, CDK5R1, BTBD7, SLC2A12, SEMA4A,
TGM1, DUSP13B, SIX6, GNAI1, BDH2, UBXN4, PLEKHA7, HILPDA, GIPC1, MAF, HMBS, SFXN2, PLS3, MAL, SLC45A3, FOXN3, CASR, CASP10, NT5C3A, COPS3, HPD, SNX16, ESYT3, S100A14, NCS1,
AKAP12, DUS2, TREX1, MAOB, NGLY1, HEXIM2, FAM169BP, TDRD10, FGF8, ATP8B1, CSTL1, IL33R, PRPF38A, CD38, CFAP300, ELMOD1, RGPD2, FAHD2B, MRPL44, BCAT1, ZBTB18, REG3A, CMPK2, TTL, CD226,
HINFP, DTX2, HSPE1, CD69, GPR68, SLC25A32, CSH1, KCNMB3, KRTAP7-1, FMNL1, PHF8, PAGE2B, MRPL1, MTMR7, KLHDC8B, SDHAF2, UBE2G2, POPDC2, PRLR, ZNF285, UMPS, CHST5, PSAT1, LINGO2, CEACAM5,
IFT27, TCF19, GUCY1A2, VMA12, TRAPPC12, P3H1, CES5A, MIDEAS, SOCS6, PACSIN2, ADAM7, CYB561, NUAK1, RGS10, MLX, MAGEA2, ZSCAN5A, WWP1, ALDH8A1, ABCG8, RNASE1, FOCAD, AMPD3, RTL1, DDX50,
BAHD1, PTGR1, TEX47, MPC2, LIAT1, NBPF1, TSPAN18, PIR, HGSNAT, TTLL3, CD244, CRYM, PRSS50, CCDC97, FAM20B, TWIST2, HTR1E, CHMP4B, KRCC1, RPP25, RAB3IP, ARL6, SCYL1, TSLIG3A, TGM7,
MRPL3, PDCD2, CEP126, SERPINE2, ZNF382, PID1, AP3S2, ANKRD33, PRAP1, NRG1, ZNF395, CLCA2, SNTB1, AGT, GLYATL2, TRIM49, ZNF133, PREX2, CDON, ALG1L1P, SETD2, SHC1, ITPR2, CNTF, HYAL4,
MRFAP1L1, BDKRB1, MYH9, CCDC63, GDI2, IP6K3, S100A4, FAM153B, NEK5, TRPC6, EBF4, BTN1A1, PDK2, TENT5A, MINDY1, TMEM267, FDCSP, LDLRAD4, H2BC12, OSBPL2, HOOK1, BPIFA1, PCDHB5, WDR49, LGALS3BP,
ARHGAP45, RAN, ROMO1, DCTPP1, RSPH3, FRMD1, NFE2, LDB1, ISY1, METRN, WDR46, KCND1, PCGF2, CCPG1, SCHIP1, FANCB, C1orf50, PUM3, SLC25A53, CYBC1, ZNF560, ZC3H7B, ANKDD1A, SRSF10, ZNF713,
HCFC2, MS4A6E, PEX19, GAB4, C1D, HSPB7, KCNE2, HTRA2, LPP, RPS23, RAB11FIP1, AAK1, PPP4R3A, C20orf141, RNF113B, ERN1, TRDMT1, FXYD6-FXYD2, UBFD1, OTUD7A, MPG, NAT1, ACRV1, FMR1, FOS,
ERMARD, VEZT, SH2D6, PLA1A, HNRNPU, PRSS35, ADCK5, MICA, GAS2, CATSPERT, TNFRSF10D, ADPGK, TKFC, GPHRB, ATP6V1E2, TDRD12, PTGIR, SAMD8, PRPS2, ZNF3, IGFL2, CPXCR1, FGG, GJD3, COL1A2,
IL1R2, DAPK3, PTH2, CBFA2T2, SLC3A2, IFNK, SLC6A7, TXNDC8, SEL1L, MINDY4, PIP5K1A, NNT, IL1A, ORC3, KCNK7, TRIOBP, CDH12, HEMK2, GPX1, CXCL13, EDDM3A, SNUPN, OR52D1, AFF3, TSTD1,
PTPN7, NDFIP2, SLC9A5, MOCS2, SCUBE3, TXNIP, YKT6, SLC47A2, FOLR1, ARID1A, NCDN, SBK1, C17orf100, MCCD1, SEMG1, SLC4A11, GNPTAB, SNX19, EGFLAM, RGPD6, KRT80, BACH2, CST1, RNF166, INPP5K,
EDN3, MBIP, AGPAT5, DHRS4L2, CXCL2, SNRPD3, MRGPRE, RAB13, LASP1, GPR22, ZNF185, RNF26, C14ORF181, CCL3L3, CARD14, TRAK1, COX7A2L, PTP4A1, PLEKHG7, KRTDAP, THUMPD3, FLNB, BEND7, AARSD1, NAA60,
TFAP2A, CRYGN, TMEM63B, KRT23, REP15, ARMCX1, SEPTIN3, POLR1C, ZFP28, CLDN14, QSOX1, RASIP1, TGFB1, PFKFB1, PSMG4, H2AC11, SLC35E3, GCAT, GYPC, DENR, BRD9, SGMS2, MRPS24, TRMT1L, DCAF7,
TMSB15A, CST5, NPSR1, PPARG, TAS2R9, CRH, SIGLEC15, EFCAB3, ZNF268, SYT1, CHD3, KRT72, NKAPD1, PLCH2, OR4A5, GH1, LCTL, DYDC2, CFAP74, SLC2A8, DPH1, IREB2, FIBP, PARP1, LTA4H,
UNC119B, ENOX2, KRT78, MATN1, GALE, DUSP18, TCP11L2, STK39, SPIN2A, SAMD13, GPR132, PGS1, S100G, CFAP47, LYNX1, TNNI3K, SPATA31E1, ARSI, ENTHD1, PCGF5, BRIX1, ADRA2A, SLC22A15, SLAMF1, UBR1,
DUSP2, SLC25A13, GCLC, P3H3, EEIG1, RCN1, CHRNA9, C5orf58, ABHD12, ZNF721, PIGO, KCNIP4, APOA5, BNIP1, CENPM, ARGLU1, SLC29A2, KRT79, FIGN, LINS1, MAPRE2, ASCL3, G6PC2, POLR3D, PELI3,
PREX1, ANXA6, ZNF445, PSMA2, PARP4, NUP43, CNTLN, HYKK, NARF, ADGRG6, FHOD1, WIPF1, EPB41, GLB1L3, SCNN1A, ZNF587, CMTM3, SIRT1, BANF1, DTNA, MMP2, LENG8, MKNK1, RGS3, MIEF1,
RDM1, SAFB, HOGA1, CD180, SLC12A6, CYB5R4, RPL8, METTL14, FABP5, TONSL, CST4, ACSL5, EXOC3, TTR, MAGEE1, GRB2, EFCAB6, BPIFB2, CYB5R3, AEBP1, LMOD3, KCTD19, ANO6, ZNF843, DIPK1A,
LCMT1, TLR1, DMD, GABARAP, TMEM54, EOLA1, LINC02915, SLC34A2, INTS2, CTXN3, SCAMP1, PRR32, ZNF343, UNG, DHX58, USP48, RBM39, CHPF, RBM26, ARPP21, POU3F4, PFDN1, BUD31, TMEM212, KBTBD4,
CELF1, WDTC1, PLCL2, COL14A1, YIPF7, ZIM3, ABCE1, TMEM181, PAH, PGK1, SLC26A5, RIMS1, INTU, CAMK1G, TM9SF1, ZNF317, BCOR, PPP4R1, HMOX1, ATP5F1B, SBDS, TIPE2, VAMP1, SMTNL1, LRRTM1,
LY86, CCL27, NXPE4, MUSK, OSBP2, HYCC1, SGCA, UBL3, ANP32E, SOX30, CDCP1, NOMO3, PDZRN4, TTC19, TTF1, LGALS4, MACROD2, OGFOD2, HRH4, BOK, CILP2, ZFP41, PTAFR, PCCB, LRRC8C,
HSD17B12, LINC02860, TAS2R5, KCNA2, CIB1, LRRN2, CDKN2AIP, ZNF385A, CLK3, ADAM32, ERG, LOC221710, CFAP53, ZBTB33, E2F1, KLK2, PWP1, CFAP36, NAPB, CLDN11, ZNF566, LOC728460, EPM2A, FGFBP1, SIKE1,
PRR27, FAM219B, MRPS2, FIRRM, LAMP5, RFX4, ZNF440, CTDNEP1, DEUP1, DCSTAMP, MMP15, CCIN, GALC, TMTC3, DAPL1, MEA1, IFNGR1, SIX4, RTN1, LOXHD1, DQX1, BRD4, NGDN, GPBAR1, CDCA3,
TMSB15B, GPR85, NADK, PHYHIP, TRIM45, MSRB3, NIP7, BCL2L11, SEMG2, CMTR1, HAS3, ACADS, HOOK2, COMMD3, RPUSD3, ALDH4A1, NIPA1, CORO2B, PITX2, NDUFS3, EXOC5, PRM2, CEP78, ETAA1, SCN3B,
DCTN4, ATL1, TTC7A, ZNF660, SEPTIN5, PIWIL4, NADK2, SMIM43, CDK20, RPF1, HNRNPH3, TOX2, CDY2A, CYLD, HOXA2, TACR1, VSTM4, SLC67A2, AOC3, TBC1D26, NOMO2, AIRE, TICAM2, CCT3, ZMYND15,
MRPL36, AK3, SSPN, CA10, AXDND1, SFMBT2, ZNF415, HTRA3, MCCC1, EYA1, NCKAP1L, FLI1, DTX1, HABP2, RBFOX3, ZFYVE16, TVP23C, SDCBP2, CD14, DPYSL5, CYB5B, ITPRIPL2, FBXW7, CFAP43, H2AC1,
CYP2F1, MSANTD4, MVB12B, RTL10, CAMK4, NDUFB3, EBP, KRTAP10-3, CTCF, TMEM231, INCENP, SOX12, ATOH7, GALNT7, VPS4B, H2BC11, GPER1, IL23A, POLM, GTPBP4, SGK3, ARHGAP24, LHX8, BAAT, LPAR2,
STK17B, LFNG, ABCB9, ADGRF5, CXADR, NLN, CWC22, ZFYVE28, ALCAM, MYOG, SLF2, TYRP1, DOCK8, AATF, ZFAND1, MYADM, KDM5C, CLPTM1L, GSC, TBXT, RNF123, MFF, LINC02903, OLIG3, WFDC8,
LIMK2, ZC3H13, BRD10, PAQR8, EIPR1, CACNB4, RIPPLY1, RPL22, FMN2, COQ8B, C1orf198, LRIT2, MYH1, F3, PDE4D, CYP4F8, NSD2, PLPP2, IFT70A, PSMC3, CMTM7, ATP5PB, QPRT, CRB1, PCBP4,
SHC4, PRR34, GIPR, DARS1, CDH23, ARFGAP1, HVCN1, KLRK1, CES2, MCMDC2, RARA, SEPTIN4, C2CD4A, COX5B, UGT3A2, NCOA1, CCL14, SCGB2B2, METTL6, TSPYL6, VSX2, FGD1, DNASE2B, OCIAD2, ANKRD26,
NOL12, APCDD1, CCR2, RDX, PKP2, RPS6KL1, UNC5CL, SUV39H1, LYST, IKBKE, CPZ, ARHGAP22, YPEL3, COA4, PFDN6, HNRNPC, ACO2, RPL26, ZNF234, KHSRP, PECR, RAB9A, KCNK10, RBP3, DXO,
CD59, FOXO1, CPLX3, E2F3, ZNF414, ST6GALNAC1, ZC3H11A, LRP5L, PSME4, ASB14, SYNE2, LIG4, SLC35D2, EIF5A2, PPM1D, SLC16A3, SEL1L2, NDUFAF7, FATE1, SLC9B2, ATP6V0A2, DYSF, DPP10, FUT8, NDUFS2,
MANF, C12orf60, TNFRSF4, CYP2B6, RABGAP1, LCE2B, STK33, ARHGAP36, ZP3, MEFV, IQCF5, SLC1A5, ESM1, PDPR, ABHD15, IPPK, ABI3BP, NFKB1, FEM1C, DNHD1, TRAPPC14, C4orf36, OMD, DHH, HOXA1,
FAHD2A, UQCRC2, C14orf180, USP19, DRC4, TFDP2, MRAP2, MAB21L1, ADM5, SYN3, SIRT7, HSD17B1, CCDC71, RPL19, STK32B, ANO2, CAST, NAA30, CNR1, TMEM11, CEACAM7, CD1E, PTPN20, GJB2, FAM222A,
SLC7A7, CLDN9, KCNMB4
